Disease: obstructive lung disease
Species: Homo sapiens
Database: Alliance of Genome Resources disease annotations
Description: A lung disease that is characterized by narrowing of pulmonary airways.
Identifier: DOID:2320
Synonyms: obstructive lung diseases; obstructive pulmonary disease; obstructive pulmonary diseases; respiratory airway obstruction
Parent terms: is a lung disease
Child terms with annotated genes: asthma (352); chronic obstructive pulmonary disease (224)
Further genes annotated only to more specific terms: 445
Evidence codes: IAGP association of genotype and phenotype

Associated genes (3):
- A2M (alpha-2-macroglobulin): implicated, IAGP PMID:2475424
- CDHR3 (cadherin related family member 3): implicated, IAGP PMID:32615023
- MMP1 (matrix metallopeptidase 1): implicated, IAGP PMID:11875051
